# PMC10951504__F6

Organism: Homo sapiens
Source: Harmonizome dataset PFOCR Pathway Figure Associations 2024
Set type: pathway
Association: protein-pathway associations extracted from figures in published literature
Measurement: association by literature curation

Associations between obesity and hyperuricemia combing mendelian randomization with network pharmacology (Pathway Figure Optical Character Recognition, )

Genes (10):
- AGRP (agouti related neuropeptide)
- LEP (leptin)
- MTOR (mechanistic target of rapamycin kinase)
- NPY (neuropeptide Y)
- POMC (proopiomelanocortin)
- SOCS3 (suppressor of cytokine signaling 3)
- STAT3 (signal transducer and activator of transcription 3)
- TNF (tumor necrosis factor)
- TRADD (TNFRSF1A associated via death domain)
- TRAF2 (TNF receptor associated factor 2)

Study: PMC10951504
Link: https://pfocr.wikipathways.org/figures/PMC10951504__F6.html
